Organism: Homo sapiens
Source: MSigDB 2026.2.Hs, GO biological process

Members (80):
- SMN1 (survival of motor neuron 1, telomeric)
- SNRPF (small nuclear ribonucleoprotein polypeptide F)
- GCFC2 (GC-rich sequence DNA-binding factor 2)
- SNRPA1 (small nuclear ribonucleoprotein polypeptide A')
- SRPK2 (SRSF protein kinase 2)
- SRSF5 (serine and arginine rich splicing factor 5)
- SF3B1 (splicing factor 3b subunit 1)
- PRPF4 (pre-mRNA splicing tri-snRNP complex factor PRPF4)
- USP39 (ubiquitin specific peptidase 39)
- SNRPG (small nuclear ribonucleoprotein polypeptide G)
- HTATSF1 (HIV-1 Tat specific factor 1)
- DDX46 (DEAD-box helicase 46)
- TXNL4A (thioredoxin like 4A)
- SNRPB2 (small nuclear ribonucleoprotein polypeptide B2)
- SF3A2 (splicing factor 3a subunit 2)
- ZRSR2 (zinc finger CCCH-type, RNA binding motif and serine/arginine rich 2)
- SCAF11 (SR-related CTD associated factor 11)
- SNRPD3 (small nuclear ribonucleoprotein D3 polypeptide)
- WEE2-AS1 (WEE2 antisense RNA 1)
- SF3A1 (splicing factor 3a subunit 1)
- SRSF12 (serine and arginine rich splicing factor 12)
- SNRPC (small nuclear ribonucleoprotein polypeptide C)
- RSRP1 (arginine and serine rich protein 1)
- SLU7 (spliceosome associated SLU7)
- RBMX2 (RNA binding motif protein X-linked 2)
- SNIP1 (Smad nuclear interacting protein 1)
- NOL3 (nucleolar protein 3)
- SRSF1 (serine and arginine rich splicing factor 1)
- GEMIN6 (gem nuclear organelle associated protein 6)
- SF3A3 (splicing factor 3a subunit 3)
- CELF6 (CUGBP Elav-like family member 6)
- ISY1 (ISY1 spliceosome associated protein)
- SF1 (splicing factor 1)
- YTHDC1 (YTH N6-methyladenosine RNA binding protein C1)
- NCBP1 (nuclear cap binding protein subunit 1)
- CELF3 (CUGBP Elav-like family member 3)
- CELF5 (CUGBP Elav-like family member 5)
- BUD13 (BUD13 spliceosome associated protein)
- LUC7L2 (LUC7 like 2, pre-mRNA splicing factor)
- SMN2 (survival of motor neuron 2, centromeric)
- SETX (senataxin)
- DDX1 (DEAD-box helicase 1)
- U2AF2 (U2 small nuclear RNA auxiliary factor 2)
- SNRPD2 (small nuclear ribonucleoprotein D2 polypeptide)
- SF3B2 (splicing factor 3b subunit 2)
- SNRNP200 (small nuclear ribonucleoprotein U5 subunit 200)
- GEMIN2 (gem nuclear organelle associated protein 2)
- SRSF6 (serine and arginine rich splicing factor 6)
- LUC7L3 (LUC7 like 3 pre-mRNA splicing factor)
- RBM5 (RNA binding motif protein 5)
- PRPF3 (pre-mRNA processing factor 3)
- SF3B5 (splicing factor 3b subunit 5)
- SF3B4 (splicing factor 3b subunit 4)
- DDX23 (DEAD-box helicase 23)
- DDX39B (DExD-box helicase 39B)
- CRNKL1 (crooked neck pre-mRNA splicing factor 1)
- SNRPD1 (small nuclear ribonucleoprotein D1 polypeptide)
- SF3B3 (splicing factor 3b subunit 3)
- KHDC4 (KH domain containing 4, pre-mRNA splicing factor)
- LUC7L (LUC7 like)
- TAF12-DT (TAF12 divergent transcript)
- SRSF10 (serine and arginine rich splicing factor 10)
- SNRPB (small nuclear ribonucleoprotein polypeptides B and B1)
- SF3B6 (splicing factor 3b subunit 6)
- PRPF39 (pre-mRNA processing factor 39)
- SFSWAP (splicing factor SWAP)
- SRPK3 (SRSF protein kinase 3)
- DDX42 (DEAD-box helicase 42)
- PRPF19 (pre-mRNA processing factor 19)
- CELF2 (CUGBP Elav-like family member 2)
- SRSF9 (serine and arginine rich splicing factor 9)
- SNU13 (small nuclear ribonucleoprotein 13)
- PRPF6 (pre-mRNA processing factor 6)
- SNRPE (small nuclear ribonucleoprotein polypeptide E)
- SRPK1 (SRSF protein kinase 1)
- PHF5A (PHD finger protein 5A)
- CELF1 (CUGBP Elav-like family member 1)
- PSIP1 (PC4 and SRSF1 interacting protein 1)
- CELF4 (CUGBP Elav-like family member 4)
- PUF60 (poly(U) binding splicing factor 60)

Gene set: GOBP_SPLICEOSOMAL_COMPLEX_ASSEMBLY
spliceosomal complex assembly
Exact source: GO:0000245
